Organism: Macaca mulatta
Source: Gene Ontology annotations
Aspect: cellular component
Evidence codes: IBA biological aspect of ancestor; IDA direct assay; IEA electronic annotation

Genes annotated directly (6):
- CDK5RAP2 (CDK5 regulatory subunit associated protein 2): is active in, IBA | located in, IEA
- MAPRE1 (microtubule associated protein RP/EB family member 1): is active in, IEA
- NUMA1 (nuclear mitotic apparatus protein 1): is active in, IBA | located in, IEA
- RMDN1 (regulator of microtubule dynamics 1): located in, IEA | is active in, IBA
- RMDN3 (regulator of microtubule dynamics 3): located in, IEA | is active in, IBA
- TTC28 (tetratricopeptide repeat domain 28): located in, IDA PMID:23036704

Genes annotated directly: located in, IEA (22):
ASPM, AURKA, AURKB, CNTRL, FAM161A, GIT1, HSF1, KAT5, KATNA1, KATNBL1, KIF20B, MAPKBP1, NSMCE1, PLK1, RAE1, SMC1A, SMC3, SMC6, SPAG5, STAG1, STAG2, TNKS

Genes annotated directly: is active in, IBA (4):
A0A1D5R4G6, BCCIP, NIN, RMDN2

Genes annotated directly: colocalizes with, IEA (4):
IK GPSM2 MAD1L1 EML1

GO term: mitotic spindle pole
Either of the ends of a mitotic spindle, a spindle that forms as part of mitosis, where spindle microtubules are organized; usually contains a microtubule organizing center and accessory molecules, spindle microtubules and astral microtubules.
Identifier: GO:0097431
Parent terms: is a spindle pole; part of mitotic spindle
